Organism: Homo sapiens
Source: miEAA, miRPathDB GO Biological process mature

microRNAs (2):
hsa-miR-30a-3p, hsa-miR-944

microRNA set: regulation of cGMP-mediated signaling
